OVKATE
Homo sapiens, Harmonizome dataset CCLE Cell Line Gene Mutation Profiles

Human ovarian carcinoma cell line from serous papillary adenocarcinoma. (BRENDA Tissue and Enzyme Source Ontology, BTO_0003503)

Set type: cell line
Association: gene-cell line associations by mutation of gene in cell line
Measurement: gene mutation by hybrid capture sequencing

Genes (97):
FASLG, CHRNA5, MINK1, PRKDC, TRIM33, CREB3L2, NUP214, CLTCL1, TP63, CACNB2, KLK7, NCOA2, CDC73, ERCC3, PDGFRA, TGFB2, TRPS1, KAT6B, FN1, PPM1E, PAX3, FLI1, AKAP12, RPN1, TSC2,
CTBP2, FLT4, FANCD2, TP53, TG, BMP4, ISG15, RECQL4, MAP3K14, TLK1, PI4KB, ATM, PGR, ADAM28, TACC3, ADK, NOTCH4, PRP4K, ETV1, STK31, FASN, ALS2, DGKB, PIK3C2A, GUCY2C,
UBR5, HNF1A, DYRK1A, GRAMD1B, VEGFC, P2RX7, EPHA2, PDK4, FGFR3, CSNK1A1L, AURKC, SMAD4, NAV3, MAF, BTG1, MAML3, RPS6KA5, BUB1B, ITPR2, CEP43, PRCC, MAPKAPK3, ATR, SCYL1, FMN2,
ILK, FH, GRIA3, MYLK, EPHA6, SIX4, TTN, STK16, CHD8, C1QTNF12, ATP13A5, NR1H2, SMG1, AAK1, VRK3, HSP90B1, PLCB2, PCM1, NCAM1, PMS1, NPR1, IL1RN
